Organism: Homo sapiens
Source: miEAA, miRWalk GO mature

microRNAs (81):
hsa-miR-98-5p, hsa-miR-216a-5p, hsa-miR-769-3p, hsa-miR-10a-5p, hsa-miR-101-3p, hsa-miR-217-5p, hsa-miR-331-3p, hsa-miR-296-3p, hsa-miR-30a-5p, hsa-miR-449a, hsa-miR-92a-3p, hsa-miR-32-5p, hsa-miR-24-3p, hsa-miR-222-3p, hsa-miR-128-3p, hsa-miR-181b-5p, hsa-miR-149-5p, hsa-miR-21-5p, hsa-miR-199a-5p, hsa-miR-103a-3p, hsa-miR-17-5p, hsa-miR-340-5p, hsa-miR-10b-5p, hsa-miR-22-3p, hsa-miR-1226-3p,
hsa-miR-186-5p, hsa-miR-200a-3p, hsa-miR-100-5p, hsa-miR-26a-5p, hsa-miR-122-5p, hsa-miR-148a-3p, hsa-miR-30b-5p, hsa-miR-93-5p, hsa-miR-16-5p, hsa-miR-27a-3p, hsa-miR-30d-5p, hsa-miR-423-5p, hsa-miR-424-5p, hsa-miR-320a-3p, hsa-miR-877-3p, hsa-miR-193b-3p, hsa-let-7a-5p, hsa-miR-335-5p, hsa-miR-18a-5p, hsa-miR-125b-5p, hsa-miR-26b-5p, hsa-miR-1296-5p, hsa-miR-106b-5p, hsa-miR-877-5p, hsa-miR-30c-5p,
hsa-miR-484, hsa-let-7b-5p, hsa-miR-215-5p, hsa-miR-205-5p, hsa-miR-25-3p, hsa-miR-373-3p, hsa-miR-744-5p, hsa-miR-192-5p, hsa-miR-449b-5p, hsa-miR-138-5p, hsa-miR-185-5p, hsa-miR-615-3p, hsa-miR-18a-3p, hsa-miR-9-5p, hsa-let-7c-5p, hsa-miR-181a-5p, hsa-miR-200b-3p, hsa-miR-130b-3p, hsa-miR-652-3p, hsa-miR-155-5p, hsa-miR-1301-3p, hsa-miR-96-5p, hsa-miR-935, hsa-miR-132-3p, hsa-miR-1-3p,
hsa-miR-124-3p, hsa-let-7e-5p, hsa-miR-7-5p, hsa-miR-15b-5p, hsa-miR-34a-5p, hsa-miR-181c-5p

microRNA set: GO0005637 nuclear inner membrane
